microRNA set: Embryonal tumors
Species: Homo sapiens
Database: miEAA, MNDR precursor

microRNAs (62):
hsa-let-7b, hsa-let-7e, hsa-let-7f-1, hsa-mir-106a, hsa-mir-1227, hsa-mir-1236, hsa-mir-1250, hsa-mir-132, hsa-mir-142, hsa-mir-145, hsa-mir-150, hsa-mir-1537, hsa-mir-181c, hsa-mir-191, hsa-mir-195, hsa-mir-196b, hsa-mir-214, hsa-mir-216a, hsa-mir-221, hsa-mir-222, hsa-mir-223, hsa-mir-29b-1, hsa-mir-30a, hsa-mir-3191, hsa-mir-324,
hsa-mir-338, hsa-mir-33b, hsa-mir-340, hsa-mir-34a, hsa-mir-34b, hsa-mir-363, hsa-mir-372, hsa-mir-373, hsa-mir-374a, hsa-mir-383, hsa-mir-3912, hsa-mir-497, hsa-mir-508, hsa-mir-517a, hsa-mir-517c, hsa-mir-519b, hsa-mir-519d, hsa-mir-519e, hsa-mir-520a, hsa-mir-520b, hsa-mir-520c, hsa-mir-520d, hsa-mir-520e, hsa-mir-520f, hsa-mir-520g,
hsa-mir-526b, hsa-mir-548b, hsa-mir-548j, hsa-mir-548x, hsa-mir-584, hsa-mir-624, hsa-mir-647, hsa-mir-651, hsa-mir-671, hsa-mir-887, hsa-mir-889, hsa-mir-891a
